Organism: Xenopus laevis
Source: Alliance of Genome Resources disease annotations
Evidence codes: IEA electronic annotation

Associated genes (15):
- tlr2.L (toll like receptor 2 L homeolog): implicated via orthology, IEA based on TLR2 (Hsa) | marker via orthology, IEA based on TLR2 (Hsa)
- il4r.S (interleukin 4 receptor S homeolog): implicated via orthology, IEA based on IL4R (Hsa)
- tnf.L (tumor necrosis factor L homeolog): implicated via orthology, IEA based on TNF (Hsa)
- il4r.L (interleukin 4 receptor L homeolog): implicated via orthology, IEA based on IL4R (Hsa)
- cat.2.L (catalase, gene 2 L homeolog): marker via orthology, IEA based on CAT (Hsa)
- cat.3.S (catalase, gene 3 S homeolog): marker via orthology, IEA based on CAT (Hsa)
- tlr2.S (toll like receptor 2 S homeolog): marker via orthology, IEA based on TLR2 (Hsa) | implicated via orthology, IEA based on TLR2 (Hsa)
- tnfrsf1a.S (TNF receptor superfamily member 1A S homeolog): implicated via orthology, IEA based on TNFRSF1A (Hsa)
- cat.L (catalase, gene 1 L homeolog): marker via orthology, IEA based on CAT (Hsa)
- igf1.L (insulin like growth factor 1 L homeolog): implicated via orthology, IEA based on IGF1 (Hsa)
- cat.3.L (catalase, gene 3 L homeolog): marker via orthology, IEA based on CAT (Hsa)
- igf1.S (insulin like growth factor 1 S homeolog): implicated via orthology, IEA based on IGF1 (Hsa)
- tnf.S (tumor necrosis factor S homeolog): implicated via orthology, IEA based on TNF (Hsa)
- tnfrsf1a.L (TNF receptor superfamily member 1A L homeolog): implicated via orthology, IEA based on TNFRSF1A (Hsa)
- cat.2.S (catalase, gene 2 S homeolog): marker via orthology, IEA based on CAT (Hsa)

Further genes annotated to more specific terms (2):
pstpip1.L, pstpip1.S

Disease: acne
A sebaceous gland disease characterized by areas of blackheads, whiteheads, pimples, greasy skin, and possibly scarring.
Identifier: DOID:6543
Synonyms: acne varioliformis; acne vulgaris; frontalis acne
Parent terms: is a Acneiform Eruptions; is a sebaceous gland disease
Child terms with annotated genes: PAPA syndrome (2)
